HMG-CoA synthase 2 deficiency
Mus musculus, Alliance of Genome Resources disease annotations

An amino acid metabolic disorder that is characterized clinically by episodes of decompensation (often associated with gastroenteritis or fasting) that present with vomiting, lethargy, hepatomegaly, non ketotic hypoglycemia and, in rare cases, coma and that has material basis in mutation in the HMGCS2 gene on chromosome 1p12.

Identifier: DOID:0081168
Synonyms: 3-Hydroxy-3-Methylglutaryl-CoA Synthase 2 Deficiency; 3-HYDROXY-3-METHYLGLUTARYL-COA SYNTHASE DEFICIENCY; HMGCS2D; HMGCS2 Deficiency; MITOCHONDRIAL 3-HYDROXY-3-METHYLGLUTARYL-COA SYNTHASE DEFICIENCY; Mitochondrial HMG-CoA Synthase Deficiency
Parent terms: is a autosomal recessive disease; is a mitochondrial metabolism disease; is a amino acid metabolic disorder; is a hypoglycemia
Evidence codes: IEA electronic annotation; TAS traceable author statement

Associated genes (1):
- Hmgcs2 (3-hydroxy-3-methylglutaryl-Coenzyme A synthase 2): implicated, TAS (Hmgcs2<em1(IMPC)Tcp>) PMID:35421611 | implicated via orthology, IEA based on HMGCS2 (Hsa)
